# Islet cells, Pancreas

Organism: Homo sapiens
Source: singleCellBase
Tissue: Pancreas

Markers, PMID 29608177 (1):
- PPY (pancreatic polypeptide)

Markers, PMID 29608177 (1):
GCG

Markers, PMID 32579880 (1):
- GCG (glucagon)

Markers, PMID 32814902 (1):
ARX

Markers, PMID 29608177 (1):
INS

Markers, PMID 29608177 (1):
SST

Subtypes: Gamma islets; Islet alpha cells; Islet beta cells; Islet delta cells
Papers: Batch effects in single-cell RNA -sequencing data are corrected by matching mutual nearest neighbors | A Human Pluripotent Stem Cell-based Platform to Study SARS-CoV-2 Tropism and Model Virus Infection in Human Cells and Organoids | Immune-evasive Human islet-like organoids ameliorate diabetes
